Organism: Caenorhabditis elegans
Source: WormEnrichr library GO Biological Process AutoRIF Predicted zscore
Set type: genes predicted for the term from their co-expression with genes already linked to it

Genes (200):
acy-1, aex-3, afd-1, agr-1, alr-1, anoh-2, apa-2, arrd-4, B0198.3, baz-2, bug-1, C06B8.7, C14A11.2, C29H12.6, C35E7.4, cam-1, cbp-1, ccb-1, cfi-1, chd-7, che-12, che-3, ckr-2, cla-1, cls-3,
cnt-2, coh-1, cpna-5, csk-1, ctbp-1, daf-1, daf-19, daf-3, daf-5, ddr-1, ddr-2, dep-1, dgk-1, dgk-3, din-1, dip-2, dlg-1, dop-5, dpy-21, dsh-1, dyn-1, egl-10, egl-2, egl-27, egl-30,
elks-1, F07C6.4, F10E7.9, F25F8.1, F26F12.3, F28E10.1, F33G12.6, F46H5.4, F47G4.4, F53C3.5, F54C8.6, F54E4.3, F57A8.1, fmi-1, fmil-1, gbb-1, gei-8, gogo-1, gpa-7, gpb-1, grdn-1, grk-1, hda-4, hlh-30, hmr-1,
jac-1, jip-1, jmjd-3.1, jnk-1, K05F1.6, K09F5.6, K10C3.4, klc-2, lad-2, ldb-1, let-526, lin-14, lin-17, lin-59, lrch-1, lst-6, M02E1.1, M03C11.1, mab-20, madd-2, magi-1, mapk-15, max-1, mel-11, mfsd-6,
mig-10, mig-38, miz-1, mpz-1, ncam-1, ncx-3, nhl-3, nhr-4, nlr-1, nrx-1, nsy-1, ogt-1, olrn-1, osm-1, pac-1, pis-1, pitp-1, plc-1, plx-1, plx-2, pqn-41, ptp-1, ptp-3, qui-1, R04E5.8,
rbc-1, rbf-1, rgs-1, rgs-6, rig-1, rin-1, rpi-2, rpm-1, sad-1, sam-10, sax-3, sax-7, scd-1, set-16, set-19, sipa-1, slo-1, sma-9, smp-1, snx-27, spc-1, ssl-1, sup-26, sup-37, syd-1,
syd-2, syg-1, syg-2, T04C9.1, T28B11.1, T28D6.4, tbc-8, ten-1, toca-1, toe-4, tol-1, trk-1, twk-2, unc-10, unc-103, unc-13, unc-14, unc-16, unc-2, unc-26, unc-33, unc-34, unc-40, unc-41, unc-44,
unc-53, unc-70, unc-73, unc-79, unc-80, vab-1, vab-15, vab-3, vps-50, W03G11.4, W06H8.6, wdfy-3, wnk-1, Y39G10AR.11, Y43F8C.3, Y50D7A.8, Y54G2A.26, Y64G10A.7, Y73F8A.5, Y97E10AR.1, zag-1, zfh-2, zfp-1, ZK287.1, zoo-1

Set: regulation of hydrolase activity (GO:0051336)
